Organism: Candida albicans SC5314
Source: Gene Ontology annotations
Aspect: cellular component
Evidence codes: IBA biological aspect of ancestor; IDA direct assay; IEA electronic annotation

Genes annotated directly (5):
- PPP1: located in, IDA PMID:41218072
- CDC42 (Rho family GTPase): located in, IEA
- RGD1 (Rgd1p): located in, IEA
- HOF1 (formin-binding protein): located in, IEA
- CAALFM_C207640WA (uncharacterized protein): located in, IDA PMID:25548150

Genes annotated directly: is active in, IBA (5):
- CAALFM_C109320CA (uncharacterized protein)
- CAALFM_C405160CA (uncharacterized protein)
- FAT1 (long-chain fatty acid transporter)
- SNF7 (ESCRT-III subunit protein)
- SST2 (GTPase-activating protein)

Further genes annotated to more specific terms (4):
- CAG1 (guanine nucleotide-binding protein subunit alpha)
- GPA2 (guanine nucleotide-binding protein subunit alpha)
- STE18 (Ste18p)
- STE4 (G protein subunit beta)

GO term: cytoplasmic side of plasma membrane
The leaflet of the plasma membrane that faces the cytoplasm, including any protein embedded in, attached to, or peripherally associated with it.
Identifier: GO:0009898
Synonyms: internal leaflet of plasma membrane; internal side of plasma membrane
Parent terms: is a cytoplasmic side of membrane; part of plasma membrane
Child terms with annotated genes: extrinsic component of cytoplasmic side of plasma membrane (4)
